# hereditary spastic paraplegia 61

Organism: Mus musculus
Source: Alliance of Genome Resources disease annotations
Evidence codes: IEA electronic annotation

A hereditary spastic paraplegia that has material basis in mutation in the ARL6IP1 gene on chromosome 16p12.

Associated genes (1):
- Arl6ip1 (ADP-ribosylation factor-like 6 interacting protein 1): implicated via orthology, IEA based on ARL6IP1 (Hsa), Arl6IP1 (Dme)

Identifier: DOID:0110812
Synonyms: autosomal recessive spastic paraplegia 61; autosomal recessive spastic paraplegia type 61; spastic paraplegia-61; SPG61
Parent terms: is a autosomal recessive disease; is a hereditary spastic paraplegia
